Organism: Macaca mulatta
Source: Gene Ontology annotations
Aspect: molecular function
Evidence codes: IEA electronic annotation

Genes annotated directly (1):
- DUS3L: enables, IEA

GO term: tRNA-dihydrouridine47 synthase activity
Catalysis of the reaction: a 5,6-dihydrouracil47 in tRNA + NAD(P) = H+ + a uracil47 in tRNA + NAD(P)H.
Identifier: GO:0102265
Parent terms: is a tRNA dihydrouridine synthase activity
